Organism: Rattus norvegicus
Source: Gene Ontology annotations
Aspect: biological process
Evidence codes: IEA electronic annotation; ISO sequence orthology

Genes annotated directly (1):
- Tbx2 (T-box transcription factor 2): involved in, IEA; ISO

GO term: negative regulation of cardiac chamber formation
Any process that stops, prevents or reduces the frequency, rate or extent of cardiac chamber formation.
Identifier: GO:1901211
Synonyms: down regulation of cardiac chamber formation; down regulation of heart chamber formation; down-regulation of cardiac chamber formation; down-regulation of heart chamber formation; downregulation of cardiac chamber formation; downregulation of heart chamber formation
Parent terms: is a negative regulation of developmental process; is a regulation of cardiac chamber formation
Regulates: negatively regulates cardiac chamber formation
